Icosapent
Homo sapiens, Harmonizome dataset DrugBank Drug Targets

Link: http://www.drugbank.ca/drugs/DB00159
Set type: drug
Association: protein-drug associations by manual literature curation
Measurement: association by literature curation

Genes (11):
PTGS2, FABP7, TRPV1, ACSL4, ACSL3, FFAR1, PTGS1, FADS1, SLC8A1, PPARD, PPARG
